Organism: Gallus gallus
Source: Gene Ontology annotations
Aspect: biological process
Evidence codes: IEA electronic annotation; ISS sequence or structural similarity

Genes annotated directly (4):
- ARNTL (aryl hydrocarbon receptor nuclear translocator like): involved in, ISS
- CLOCK (clock circadian regulator): involved in, IEA; ISS
- NPAS2 (neuronal PAS domain protein 2): involved in, IEA; ISS
- RYR2 (ryanodine receptor 2): involved in, IEA

GO term: response to redox state
Any process that results in a change in state or activity of a cell or an organism (in terms of movement, secretion, enzyme production, gene expression, etc.) as a result of a stimulus indicating redox state. Redox state refers to the balance of oxidized versus reduced forms of electron donors and acceptors in an organelle, cell or organ; plastoquinone, glutathione (GSH/GSSG), and nicotinamide nucleotides (NAD+/NADH and NADP+/NADPH) are among the most important.
Identifier: GO:0051775
Synonyms: redox signal response
Parent terms: is a response to stimulus
